Organism: Drosophila melanogaster
Source: FlyEnrichr library GO Biological Process GeneRIF Predicted zscore
Set type: genes predicted for the term from their co-expression with genes already linked to it

Genes (127):
lbl, CtBP, Hsp27, Dad, emc, ec, PlexB, knk, Cad99C, Inx2, Delta, mirr, ss, numb, fw, Ser, sas, Eph, Psi, hbs, fra, fj, Cirl, mthl5, Wnt5,
Ance, E(spl)m8-HLH, nkd, klar, mav, Dlish, heph, Gli, en, elB, grh, jing, Gfat1, ds, Poxn, Nrg, pyd, exd, bou, ogre, fng, 18w, mth, TBPH, Act5C,
hth, qsm, alpha-Man-IIa, ft, gukh, dpp, tnc, CBP, Ptp10D, salm, br, so, ed, Inx3, vg, ato, hid, fz2, ci, Sema2b, Cad96Ca, dally, dlp, tkv, pk,
hh, rols, bowl, sano, TfAP-2, ihog, fz, shg, grn, noc, Toll-7, Fas3, drl, vari, kkv, H15, wg, salr, Rm62, Egfr, PKD, pon, GILT1, Tollo, B-H1,
ab, magu, Nrx-IV, uif, robo2, wnd, ara, mew, B-H2, rn, N, eyg, zip, sinu, DCP2, trn, shf, Dll, crb, EcR, sdk, tara, stan, sd, dac,
esn, nub

Gene set: limb joint morphogenesis (GO:0036022)
